cell-substrate junction assembly (GO:0007044)
Caenorhabditis elegans, WormEnrichr library GO Biological Process 2018

Set type: genes annotated to a Gene Ontology biological process

Genes (15):
pat-12, unc-52, pak-1, hecd-1, hrpa-1, pig-1, mec-8, ntl-9, let-805, crt-1, pax-3, math-33, eel-1, ccar-1, egl-27
